GO term: D-glucosamine catabolic process
Species: Macaca mulatta
Database: Gene Ontology annotations
Description: The chemical reactions and pathways resulting in the breakdown of glucosamine (2-amino-2-deoxyglucopyranose), an aminodeoxysugar that occurs in combined form in chitin.
Identifier: GO:0006043
Synonyms: chitosamine catabolic process; chitosamine catabolism; glucosamine breakdown; glucosamine catabolic process; glucosamine catabolism; glucosamine degradation
Parent terms: is a D-glucosamine metabolic process; is a glucosamine-containing compound catabolic process
Aspect: biological process
Evidence codes: IBA biological aspect of ancestor; IEA electronic annotation

Genes annotated directly (2):
- GNPDA1 (glucosamine-6-phosphate deaminase 1): involved in, IEA; IBA
- GNPDA2 (glucosamine-6-phosphate deaminase 2): involved in, IBA
